Organism: Homo sapiens
Source: Harmonizome dataset HPO Gene-Disease Associations
Set type: phenotype
Association: gene-phenotype associations by mapping disease genes to disease phenotypes
Measurement: association by data aggregation

Genes (11):
- DCHS1 (dachsous cadherin-related 1)
- FGFR2 (fibroblast growth factor receptor 2)
- FREM1 (FRAS1 related extracellular matrix 1)
- HCCS (holocytochrome c synthase)
- MED12 (mediator complex subunit 12)
- PIGV (phosphatidylinositol glycan anchor biosynthesis class V)
- PORCN (porcupine O-acyltransferase)
- PTDSS1 (phosphatidylserine synthase 1)
- RECQL4 (RecQ like helicase 4)
- RFX6 (regulatory factor X6)
- UBR1 (ubiquitin protein ligase E3 component n-recognin 1)

Gene set: anteriorly placed anus
Anterior malposition of the anus. (Human Phenotype Ontology, HP_0001545)
Link: http://compbio.charite.de/hpoweb/showterm?id=HP:0001545
